Organism: Saccharomyces cerevisiae S288C
Source: Gene Ontology annotations
Aspect: molecular function
Evidence codes: IBA biological aspect of ancestor; IDA direct assay; IEA electronic annotation

Genes annotated directly (1):
- ADK2: enables, IDA (has input GTP(4-)) PMID:15753074; IDA (occurs in mitochondrial matrix; has input GTP(4-)) PMID:8537371; IEA; IBA

GO term: nucleoside triphosphate adenylate kinase activity
Catalysis of the reaction: nucleoside triphosphate + AMP = nucleoside diphosphate + ADP.
Identifier: GO:0046899
Synonyms: nucleoside triphosphate-adenosine monophosphate transphosphorylase activity; nucleoside-triphosphate-adenylate kinase activity
Parent terms: is a phosphotransferase activity, phosphate group as acceptor; is a nucleobase-containing compound kinase activity
